Organism: Schizosaccharomyces pombe
Source: Gene Ontology annotations
Aspect: biological process
Evidence codes: IBA biological aspect of ancestor; IMP mutant phenotype

Genes annotated directly (3):
- orb6 (serine/threonine protein kinase Orb6): involved in, IMP PMID:19646873
- rgf1 (RhoGEF family guanine nucleotide exchange factor Rgf1): involved in, IMP PMID:16421249
- arc1 (ARP2/3 actin-organizing complex WD repeat subunit Sop2): involved in, IMP PMID:8978670; IBA

Further genes annotated to more specific terms (37):
acp1 acp2 act1 adf1 ain1 arc2 arc3 arc5 arp3 cdc12 cdc15 cdc3 cdc4 cdc8 cyk3 dip1 efr3 fic1 fim1 for3 hob3 imp2 mid1 myo2 myo51
myp2 naa25 ppk29 ppk30 ppk38 pxl1 rlc1 rng2 rng8 rng9 shd1 wsp1

GO term: cortical actin cytoskeleton organization
A process that is carried out at the cellular level which results in the assembly, arrangement of constituent parts, or disassembly of actin-based cytoskeletal structures in the cell cortex, i.e. just beneath the plasma membrane.
Identifier: GO:0030866
Synonyms: actin cortex stabilization; cortical actin cytoskeleton organisation; cortical actin cytoskeleton stabilization
Parent terms: is a actin cytoskeleton organization; is a cortical cytoskeleton organization
Child terms with annotated genes: actin cortical patch assembly (8); actin cortical patch organization (14); actomyosin contractile ring organization (28)
